TT
Homo sapiens, Harmonizome dataset Achilles Cell Line Gene Essentiality Profiles

Set type: cell line
Association: gene-cell line associations by sensitivity of cell line to gene knockdown
Measurement: relative cell proliferation

Increased fitness (211):
NDOR1, PLAG1, AQP3, UNKL, DMBT1, ADAMTS18, LAMA3, SLC25A27, COL5A2, DUXA, LRP12, PDGFRA, HASPIN, BCORL1, RSPRY1, NT5C2, NFATC2, HMGN1, FOXI1, ILF2, GALNTL5, OR6B3, ZNF57, KLK1, ATP6V0A1,
GNPTAB, AGTR1, BACH2, TMPRSS13, ALG12, GUCA1A, RPGR, MARCO, PSMC1, NSF, PEX5, PARP8, POLA1, MCM6, CEACAM3, AJAP1, HIVEP1, APEX1, NELL1, DCLK3, PSMA8, TSC22D4, S100A4, BRD1, FOXA3,
UBE2A, SHBG, EFNB2, RPA3, ODC1, TNPO3, POLE, UHRF2, GLUD1, ADORA3, AOC2, COL11A1, MOGAT1, SIN3B, EFEMP1, PIK3R6, POLB, ADGRF1, IGF2R, HECW2, ARHGAP35, TRPS1, NANP, IRAG2, TSC2,
CACNG2, OXCT1, INTS6, ZNF16, SLC6A9, SLC9A2, TNFRSF17, PMS2, CYP2C9, ZNF254, KIR2DS1, DPP6, EIF4A1, ARL13B, BTAF1, AP2M1, CBLB, KIF20A, GPR22, SENP3-EIF4A1, KLHL9, FUBP3, ARHGEF19, FGD5, NDUFA8,
TPTE, FLNB, NR3C2, ELF5, ANP32E, PREPL, STON1, ITGAM, STAT5B, EFCAB3, ERBB2, WSB2, TRNT1, EIF5AL1, DCTN1, MED13L, IGF2BP1, ZRANB2, KIR3DL3, CABLES1, SEMA3A, ATP6V0A4, GMPR, PZP, FLT3,
ELF1, PIK3C2G, RPS17, TRIB3, HCAR2, BRD8, PTGR1, CLK2P1, TRIP11, SMC2, UBB, SLCO1B1, AGPAT3, PRSS35, SIX4, MTA1, TGFB2, PAX4, PEX1, RNF167, SLC17A4, PRDM5, SERPINB12, PRKY, PABPN1,
KLRB1, UBE3B, SLC39A10, ZWILCH, MGP, ATP13A2, SLIT2, HLA-C, OR8G5, NUDT1, IARS2, ACSL6, AKT2, DARS1, CX3CL1, MYEF2, CDK9, CAPSL, CASP8AP2, FASN, DDX3X, PTER, OR2T1, ZNF835, ABLIM3,
SRSF1, DGKG, TCEA1, RHOT1, SLC10A6, RBP5, ITGA2B, LOC652119, MUC7, POLA2, POLE2, FUT8, CLDN3, NUP160, CPB2, PPFIA2, ITGA7, CCDC146, MDH1, GPR160, RPL7, FBXO3, ATP6V1H, RNF168, FETUB,
CNOT7, LDHA, ROBO3, DRD3, PLCZ1, EIF3E, GPR83, URM1, HNRNPA0, GTF3C1, OR2AK2

Decreased fitness (193):
NEDD4, TMPRSS11B, MOS, ID4, GALK2, HTR6, SLC39A5, CARD14, SLC4A1, C4BPB, PCSK6, E2F1, CHID1, WFDC12, HBE1, ARHGEF4, DIMT1, ZFP36L2, CSAD, ST6GALNAC6, TENT4A, CLDN14, SLC17A2, TIGD6, MAPK4,
CAD, CAMKV, KNDC1, GSC, OR52B2, DGKQ, CBR3, RGN, GALR2, SNX15, H2AB2, RAB36, RXRB, RFX1, ZNF160, HAAO, ZFX, MBOAT7, PCYOX1, SASH3, PPP2R3B, OR2J2, GUCY2F, PEBP4, NUB1,
INS-IGF2, CHEK2, SMG1, VHL, ATP1A4, THOP1, HES6, MICAL3, WWOX, CBLIF, MAFF, NEK11, CSF3, ATP6V1G2, DNAJB11, PHACTR3, ZNF146, SLC27A6, COX6B1, FGF17, KRT73, HIPK4, PSKH1, SLC2A3, DPEP2,
PPA1, RGS19, CKM, H3C8, SOX4, EFNA3, BDH2, IL9R, ASGR1, AQP12A, SLC4A9, SYT7, MNX1, KHSRP, SOCS6, PLPPR3, FYN, UCK2, SHOX2, ASRGL1, PLK4, CABP4, PRKACG, SOAT2, NDUFA11,
DYNLT3, ULBP3, BBS1, LRRK2, CD96, DFFA, FGFR3, NLK, ACOT2, MAP3K1, SNAPC3, LZIC, MMP14, APOBEC3G, NUMBL, NPC2, KRT8, DMBX1, CCDC71, GLUL, TCL1A, LOC256374, WNT9B, MAPKBP1, ASMTL,
ZKSCAN1, KCNG4, FUT6, CIB3, FXYD7, RHBDL1, C1RL, MAPKAPK5, TWIST2, PHKG2, EIF2B2, PPM1M, TCF19, COBL, CCNL1, PRSS33, DPYD, DRG2, WFDC5, GJA3, DDX31, GPR119, TRRAP, CCR10, SAMD4B,
CTSG, SUPT5H, SLC14A2, MPO, CCNI, CYP26B1, TRPM3, DUSP18, RGS16, DPP3, AKR1A1, SYT4, GRM8, KLF6, POLR2I, EFCAB11, RAC3, PSMB2, PCDHGB3, UBE2J2, CDKN1C, SNRPA, AGTRAP, SFXN1, STAT3,
H3-5, UBE2E3, SENP5, CALML3, MAP3K11, SLC2A11, CPSF1, FER, MTHFR, SF3A3, SLC18B1, REXO2, TSHZ2, UBL4A, AFG3L1P, XPNPEP3, BRCA1, SLC41A1
